# Glucocorticoid Receptor Deficiency

Organism: Homo sapiens
Source: Rat Genome Database disease ontology annotations
Evidence codes: EXP inferred from experiment; IAGP association of genotype and phenotype

Genes annotated directly (1):
- NR3C1 (nuclear receptor subfamily 3 group C member 1): EXP from CTD; IAGP from ClinVar; IAGP from OMIM; 5 more

Identifier: DOID:9008669
Synonyms: beneficial body composition; Cortisol Resistance from Glucocorticoid Receptor Defect; GCCR; GCCR Deficiency; GCR Deficiency; Glucocorticoid Resistance
Parent terms: is a endocrine system disease; is a inherited metabolic disorder
